Transcription factor: MBD4 (methyl-CpG binding domain 4, DNA glycosylase)
Species: Homo sapiens
Database: DoRothEA, low-confidence levels D and E
Confidence scale: A (highest, curated) to E (lowest, predicted from motifs or co-expression)

Confidence D, positive mode of regulation (32):
- FNDC3B (fibronectin type III domain containing 3B)
- EML4 (EMAP like 4)
- NDRG1 (N-myc downstream regulated 1)
- DHRS2 (dehydrogenase/reductase 2)
- HNRNPC (heterogeneous nuclear ribonucleoprotein C)
- HNMT (histamine N-methyltransferase)
- AC007319.1
- RPS6KA3 (ribosomal protein S6 kinase A3)
- CTD (Coats disease)
- APOB (apolipoprotein B)
- PRPF31 (pre-mRNA processing factor 31)
- RBM39 (RNA binding motif protein 39)
- FGG (fibrinogen gamma chain)
- LINC00641 (long independently transcribed non-coding RNA 641)
- TFPI (tissue factor pathway inhibitor)
- AC010872.1
- ALB (albumin)
- FGA (fibrinogen alpha chain)
- GPC3 (glypican 3)
- ACSL4 (acyl-CoA synthetase long chain family member 4)
- TF (transferrin)
- PEG3 (paternally expressed 3)
- ERRFI1 (ERBB receptor feedback inhibitor 1)
- A2M (alpha-2-macroglobulin)
- HNRNPH1 (heterogeneous nuclear ribonucleoprotein H1)
- AFP (alpha fetoprotein)
- ELL2 (elongation factor for RNA polymerase II 2)
- HLF (HLF transcription factor, PAR bZIP family member)
- FGL1 (fibrinogen like 1)
- MDM2 (MDM2 proto-oncogene)
- FN1 (fibronectin 1)
- INSIG2 (insulin induced gene 2)
